Organism: Homo sapiens
Source: miEAA, miRWalk GO mature

microRNAs (19):
- hsa-miR-122-5p
- hsa-miR-186-5p
- hsa-miR-200c-3p
- hsa-miR-155-5p
- hsa-miR-194-5p
- hsa-miR-1-3p
- hsa-miR-335-5p
- hsa-miR-16-5p
- hsa-miR-26b-5p
- hsa-miR-652-3p
- hsa-miR-98-5p
- hsa-miR-92b-3p
- hsa-miR-30c-5p
- hsa-miR-18a-3p
- hsa-let-7a-5p
- hsa-miR-877-3p
- hsa-miR-101-3p
- hsa-miR-92a-3p
- hsa-miR-142-3p

microRNA set: GO0035025 positive regulation of rho protein signal transduction
